Phenotype: abolished protein localization to plasma membrane during vegetative growth
Species: Schizosaccharomyces pombe
Database: PomBase single-locus phenotype annotations
Description: A cell phenotype observed in the vegetative growth phase of the life cycle in which the localization of a protein to the plasma membrane is abolished.
Identifier: FYPO:0002126
Synonyms: abolished protein localisation to plasma membrane during vegetative growth; abolished protein localization in plasma membrane during vegetative growth; abolished protein localization to cell membrane during vegetative growth; protein localization to plasma membrane abolished during vegetative growth
Parent terms: is a abnormal protein localization to plasma membrane during vegetative growth
Child terms with annotated genes: abolished protein localization to plasma membrane, with protein mislocalized to cytoplasm, during vegetative growth (22); abolished protein localization to plasma membrane at cell division site during vegetative growth (2)

Genes whose perturbation gives this phenotype (5):
- pka1 (cAMP-dependent protein kinase catalytic subunit Pka1): pka1delta (deletion, microscopy) PMID:38598031
- rho1 (Rho family GTPase Rho1): rho1delta199-202,C17R (amino_acid_deletion_and_mutation, Not assayed or wild type, microscopy) PMID:32075773
- opy1 (protein opy1): opy1(aa208-end) (partial_amino_acid_deletion, Not assayed or wild type, microscopy) PMID:33172987; opy1(aa1-128) (partial_amino_acid_deletion, Not assayed or wild type, microscopy) PMID:33172987; opy1(aa123-end) (partial_amino_acid_deletion, Not assayed or wild type, microscopy) PMID:33172987; 2 more
- apm1 (AP-1 complex subunit mu): apm1delta (deletion, cell growth assay) PMID:15047861
- efr3 (protein efr3): efr3delta (deletion, microscopy) PMID:28784611

Further genes annotated to more specific terms (23):
apl2, apl4, blt1, byr2, ctr4, ctr5, erg2, erg4, erg5, erg6, gtr1, gtr2, its3, lam2, mac1, npr2, npr3, ras1, rga7, ric1, ryh1, tea4, vas2
